# GO0046683 response to organophosphorus

Organism: Homo sapiens
Source: miEAA, miRWalk GO mature

microRNAs (14):
hsa-let-7b-5p, hsa-miR-124-3p, hsa-miR-18a-3p, hsa-miR-193b-3p, hsa-miR-194-5p, hsa-miR-20a-5p, hsa-miR-215-5p, hsa-miR-26b-5p, hsa-miR-335-5p, hsa-miR-34a-5p, hsa-miR-484, hsa-miR-615-3p, hsa-miR-93-5p, hsa-miR-99a-5p
